# microtubule organizing center localization

Organism: Danio rerio
Source: ZFIN single-gene phenotypes, by affected structure or process
Aspect: biological process

Any process in which the microtubule organizing center is transported to, and/or maintained in, a specific location within the cell.

Genes whose perturbation gives this phenotype (1):
- lurap1 (leucine rich adaptor protein 1): (disrupted) lurap1<sdu20/sdu20> ZDB-PUB-171109-4

Identifier: GO:0061842
Synonyms: MTOC localization
Parent terms: is a cellular process; is a localization
